Organism: Mus musculus
Source: Enrichr library MGI Mammalian Phenotype Level 3
Set type: genes associated with a phenotype

Genes (612):
Abca7, Abcg1, Abfp4, Acacb, Acadvl, Ace, Ache, Acta1, Adam12, Adamts1, Adcyap1, Adip1, Adip10, Adip11, Adip12, Adip13, Adip14, Adip15, Adip16, Adip17, Adip18, Adip2, Adip3, Adip4, Adip5,
Adip6, Adip7, Adip8, Adip9, Adipoq, Adipor1, Adipor2, Adra1b, Adrb1, Adrb2, Adrb3, Adrm1, Aebp1, Afpq2, Afpq9, Afw1, Afw2, Afw3, Afw5, Afw6, Afw7, Afw9, Agpat2, Agrp, Agt,
Agtr2, Akt1, Akt2, Alms1, Alox5, Alpl, Amacr, Angptl2, Angptl3, Angptl4, Angptl6, Ankrd26, Apoc3, Apoe, Aqp7, Arhgap1, Arhgap5, Arid5b, Arsb, Dok1, Aspa, Ate1, Atf2, Atf4, Atrn,
Atxn2, B4galt1, Bag3, Batq1, Batq2, Bbs1, Bbs2, Bbs4, Bcat2, Bckdk, Bdkrb2, Bdt3, BDWTQ, Bfq1, Bglap, Bglap2, Bmal1, Bntq1, Brca1, Brd2, Brs3, Bsbob, Bsbob2, Bsbob4, Bsbob5,
Bsx, Bub1b, Bub3, C3ar1, C5ar2, Cacna1s, Camkk2, Carfhg1, Carfhg2, Carm1, Carp2, Cartpt, Cav1, Cbl, Cby1, Ccl2, Cdc73, Cdkn1a, Cdkn1b, Cebpa, Cebpb, Cebpd, Cel, Ces1d, Chd2,
Chd7, Chrm3, Cidea, Cideb, Cidec, Cisd2, Clcn3, Clock, Clps, Cltrn, Cnr1, Col1a1, Cpe, Crebbp, Crhr2, Crtc1, Cry1, Cryab, Scp2, Cux1, Cxcl14, Cyb5r4, Cyp11b1, Cyp19a1, Dbsq1,
Dbsty2, Ddi2, Ddr2, DFB, Dgat1, Dgat2, Dhcr24, Dkc1, Dlk1, Dll1, Dmbx1, Dnajc3, Dnm3os, Dob1, Dob2, Dob3, Dob7, Dock7, Dpt, Drd2, Drd3, Drosha, Dsg3, Dsg4, Duox2,
E2f1, E2f3, Ebf1, Ebf2, Efemp1, Egfr, Eif4ebp1, Eif6, Enpp1, Epfpq1, Epfpq2, Epfpq3, Epfpq4, Epfq1, Epfq2, Epfq3, Epfq4, Epfq5, Ercc1, Ercc2, Ercc6, Esr1, Esrra, Ewsr1, Fabp2,
Fabp4, Fabp5, Fasn, Fatmq1, Fatmq2, Fatpad3, Fatq1, Fech, Fen1, Ffar3, Fgf10, Fgf21, Fgfr2, Flt4, Fob1, Fob2, Fob3a, Fob3b1, Fob4, Foxa2, Foxc2, Foxp2, Fshr, Fstl3, Ftms1,
Fto, Gabbr1, Gamt, Gata3, Gcgr, Gdf3, Gfpq1, Gfra2, Ghrhr, Ghrl, Ghsr, Glra1, Gnas, Gnf1, Gnf2, Gnf3, Gng3, Gpam, Gpbar1, Gpd2, Gpm6a, Gpr12, Gpr37, Gpr39, Gpr50,
Gpr68, Gprc6a, Gpsm1, Grm1, Grm8, Gsk3a, Gusb, Gy, Hadhb, Hdac3, Hdc, Hells, Hexb, Hif1an, HLB124, HLB125, HLB131, HLB132, HLB147, HLB163, HLB181, HLB197, HLB199, HLB228, HLB230,
HLB349A, HLB44, HLB52, HLB541, HLB575, HLB579, HLB583, HLB80, HLB81, HLB93, Hmga2, Hnf1a, Hrc, Hrh1, Hrh3, Hsd11b1, Hspb2, Htr2c, Htr4, Htr6, Htra2, Id2, Id4, Idua, Igf1r,
Igf1sl1, Igfbp3, Ikbkg, Il18, INAD, Ins2, Insr, Irs1, Irs2, Itprid2, Jdp2, Kdm3a, Klf3, Kmt2e, Krt71, Ksr1, Lactb2, Lbr, Lclat1, Ldlr, Lef1, Lep, Lepr, Lgr4, Lgth6,
Lhcgr, Lipa, Lipe, Lmna, Lpar1, Lpin1, Lpl, Ly6a, Map3k14, Mapk8, Mark2, Mark3, Mboat4, Mc2r, Mc3r, Mc4r, Mchr1, Mcm2, Mcoln1, Mecp2, Meox1, Mlxipl, Mmp14, Mmp19, Mob1a,
Mob2, Mob4, Mobq3, Mobq5, Mobq6, Mobq7, Mobq8, Mogat2, Mohg4, Mohg6, Mohg7, Mohg9, Mpg, Mpv17, Mstn, Mtbcq2, Mtbcq4, Mtbcq6, Mtbcq7, Mtgq4, Mtor, Myd88, Myf5, Myf6, Myog,
Nbea, Ncoa3, Ncor1, Ncor2, Neb, Neil1, Neurog3, Nhlh2, Nidd5, Nipbl, Nmu, Nmur2, Myc, Nos1, Nos2, Nos3, Nox3, Npc1, Npr3, Npy1r, Npy2r, Npy4r, Npy5r, Nqo1, Nr2e1,
Nr3c1, Ntsr1, Obq10, Obq11, Obq12, Obq13, Obq14, Obq15, Obq16, Obq17, Obq2, Obq20, Obq21, Obq22, Obq4, Obq5, Obq6, Obq7, Obq8, Obq9, Obsty1, Obsty2, Obsty3, Obsty4, Obsty5,
Obwq1, Obwq2, Obwq3, Obwq4, Obwq5, Oca2, Opa1, Oprm1, P3h1, Pam, Pbft3, Pbwg1.5, Pbwg1.6, Pbwg1.7, Pbwg1.8, Pck1, Pcsk1, Pde3b, Pdpk1, Pdyn, Phex, Phip, Phyh, Pik3ca, Pik3r1,
Pip4k2b, Pitpna, Pitx3, Pknox1, Pla2g1b, Plau, PLBCQ2, PLBCQ5, PLBCQ8, Plin1, Plscr1, Plscr3, Pmch, Pnlip, Pnn, Pnpla2, Pnrc2, Polg, Pomc, Pou3f2, Ppara, Ppard, Pparg, Ppargc1a, Ppargc1b,
Ppm1l, Ppp1r3a, Prcp, Prep, Prkaa2, Prkab1, Prkar1a, Prkar2b, Prkce, Prkdc, Prlh, Prlhr, Prlr, Prox1, Psip1, Pten, Pgf, Ptgs2, Pthlh, Ptpn1, Ptpn11, Ptprd, Ptprv, Pttg1, Pyy,
Qbis1, Qbis2, Rab6b, Rad23b, Rai1, Rasgrf1, Rbl1, Rdh1, Rgs4, Rgs5, Rhbdf2, Rictor, Ripk1, Zfp36, Ror2, Rps6ka3, Rptor, Runx3, Ryr1, Sat1, SBSE, Sc5d, Scd1, Scfpq1, Scfq1,
Scfq2, Scfq3, Scfq4, Scg5, Sdc3, seb, Sec61a1, Serpine1, Sfrp1, Sh3kbp1, Sh3pxd2b, Sim1, Sirt1, Sirt6, Sirt7, Slc12a2, Slc17a6, Slc27a5, Slc2a4, Slc30a5, Slc30a7, Slc32a1, Slc3a1, Smtn, Snord116,
Snrpn, Socs3, Sod2, Sorbs1, Xdh, Sox8, Sptb, Stard13, Stat3, Stat5a, Stat5b, Sufu, Supv3l1, T2dm2sa, Tabw2, Tafat, Tardbp, Tbc1d1, Tdmq1, Terc, Tgfa, Tgfbr2, Thra, TIMO, Tk2,
Tkt, Tlr4, Tlr5, Tnf, Tnks, Tns2, Tom1l2, Tpgs1, Tph1, Traf2, Trim55, Trp53, Trpv1, Tsn, Tub, Twist2, Tyro3, Ubb, Ubr1, Ucp1, Ucp3, Umod, Unc5c, Unc79, Vgf,
Vipr2, Vldlr, Wdtc1, Wg2b, Wg2c, Wg2d, Whrn, Wrn, Wwtr1, Zdhhc13, Zfand5, Zmpste24

Gene list: MP0000003 abnormal adipose tissue
